# Cooley's anemia

Organism: Homo sapiens
Source: DisGeNET, all sources
Class: Disease or Syndrome

Score 0.3 or more (12):
HBB HBA2 HAMP EPO LCN2 CAD DHODH TFR2 TFRC UMPS CACNA1H HBB-LCR

Score below 0.1, mostly text-mined (132):
- HBG1 (hemoglobin subunit gamma 1)
- HBG2 (hemoglobin subunit gamma 2)
- HBA1 (hemoglobin subunit alpha 1)
- VDR (vitamin D receptor)
- HFE (homeostatic iron regulator)
- CD34 (CD34 molecule)
- GH1 (growth hormone 1)
- APOE (apolipoprotein E)
- F2 (coagulation factor II, thrombin)
- GATA1 (GATA binding protein 1)
- GSTM1 (glutathione S-transferase mu 1)
- PROS1 (protein S)
- BCL11A (BCL11 transcription factor A)
- UGT1A6 (UDP glucuronosyltransferase family 1 member A6)
- UGT1A1 (UDP glucuronosyltransferase family 1 member A1)
- ALB (albumin)
- CD19 (CD19 molecule)
- CD38 (CD38 molecule)
- CSF3 (colony stimulating factor 3)
- F5 (coagulation factor V)
- GPT (glutamic--pyruvic transaminase)
- HSPA4 (heat shock protein family A (Hsp70) member 4)
- MTHFR (methylenetetrahydrofolate reductase)
- PC (pyruvate carboxylase)
- PGD (phosphogluconate dehydrogenase)
- PTH (parathyroid hormone)
- KLF10 (KLF transcription factor 10)
- SLC35A2 (solute carrier family 35 member A2)
- UGT1A (UDP glucuronosyltransferase family 1 member A complex locus)
- KLF1 (KLF transcription factor 1)
- HPGDS (hematopoietic prostaglandin D synthase)
- UGT1A10 (UDP glucuronosyltransferase family 1 member A10)
- UGT1A8 (UDP glucuronosyltransferase family 1 member A8)
- UGT1A7 (UDP glucuronosyltransferase family 1 member A7)
- UGT1A5 (UDP glucuronosyltransferase family 1 member A5)
- UGT1A9 (UDP glucuronosyltransferase family 1 member A9)
- UGT1A4 (UDP glucuronosyltransferase family 1 member A4)
- UGT1A3 (UDP glucuronosyltransferase family 1 member A3)
- UGGT1 (UDP-glucose glycoprotein glucosyltransferase 1)
- IFNL3 (interferon lambda 3)
- SERPINA3 (serpin family A member 3)
- ACTG1 (actin gamma 1)
- ACTG2 (actin gamma 2, smooth muscle)
- FAS (Fas cell surface death receptor)
- CAPS (calcyphosine)
- ENTPD1 (ectonucleoside triphosphate diphosphohydrolase 1)
- CD59 (CD59 molecule (CD59 blood group))
- CHIT1 (chitinase 1)
- CP (ceruloplasmin)
- CPB2 (carboxypeptidase B2)
- CPT1A (carnitine palmitoyltransferase 1A)
- CPT2 (carnitine palmitoyltransferase 2)
- CR1 (complement C3b/C4b receptor 1 (Knops blood group))
- CRP (C-reactive protein)
- CYP2E1 (cytochrome P450 family 2 subfamily E member 1)
- CYP3A4 (cytochrome P450 family 3 subfamily A member 4)
- CD55 (CD55 molecule (Cromer blood group))
- ELANE (elastase, neutrophil expressed)
- ESR1 (estrogen receptor 1)
- FOXO3 (forkhead box O3)
- GHRH (growth hormone releasing hormone)
- GLUD1 (glutamate dehydrogenase 1)
- GSTA1 (glutathione S-transferase alpha 1)
- GSTT1 (glutathione S-transferase theta 1)
- GYPA (glycophorin A (MNS blood group))
- GYPB (glycophorin B (MNS blood group))
- GYPE (glycophorin E (MNS blood group))
- HNRNPA1 (heterogeneous nuclear ribonucleoprotein A1)
- HPT (hypoparathyroidism)
- IFNA1 (interferon alpha 1)
- IFNA13 (interferon alpha 13)
- IL3 (interleukin 3)
- IL6R (interleukin 6 receptor)
- IL7 (interleukin 7)
- LMO2 (LIM domain only 2)
- LPA (lipoprotein(a))
- NOS3 (nitric oxide synthase 3)
- TNFRSF11B (TNF receptor superfamily member 11b)
- PRDX1 (peroxiredoxin 1)
- PMCH (pro-melanin concentrating hormone)
- PRRX1 (paired related homeobox 1)
- POMC (proopiomelanocortin)
- PRH1 (proline rich protein HaeIII subfamily 1)
- PRH2 (proline rich protein HaeIII subfamily 2)
- WNK3 (WNK lysine deficient protein kinase 3)
- PSMB6 (proteasome 20S subunit beta 6)
- SCD (stearoyl-CoA desaturase)
- CCL18 (C-C motif chemokine ligand 18)
- PRDX2 (peroxiredoxin 2)
- TERT (telomerase reverse transcriptase)
- TGFB1 (transforming growth factor beta 1)
- TNF (tumor necrosis factor)
- UGDH (UDP-glucose 6-dehydrogenase)
- VEGFA (vascular endothelial growth factor A)
- TRPV1 (transient receptor potential cation channel subfamily V member 1)
- XPO1 (exportin 1)
- YY1 (YY1 transcription factor)
- HBFQTL2 (hereditary persistence of fetal hemoglobin, heterocellular)
- TNFSF11 (TNF superfamily member 11)
- TNFRSF11A (TNF receptor superfamily member 11a)
- FHL5 (four and a half LIM domains 5)
- H6PD (hexose-6-phosphate dehydrogenase/glucose 1-dehydrogenase)
- IQCB1 (IQ motif containing B1)
- LPCAT3 (lysophosphatidylcholine acyltransferase 3)
- OGA (O-GlcNAcase)
- HCST (hematopoietic cell signal transducer)
- ACOT7 (acyl-CoA thioesterase 7)
- ZHX2 (zinc fingers and homeoboxes 2)
- PPRC1 (PPARG related coactivator 1)
- CUL9 (cullin 9)
- CADM1 (cell adhesion molecule 1)
- PRDX5 (peroxiredoxin 5)
- DLL1 (delta like canonical Notch ligand 1)
- SOST (sclerostin)
- CRYL1 (crystallin lambda 1)
- AHSP (alpha hemoglobin stabilizing protein)
- PRRX2 (paired related homeobox 2)
- SOX6 (SRY-box transcription factor 6)
- CHPT1 (choline phosphotransferase 1)
- SLCO6A1 (solute carrier organic anion transporter family member 6A1)
- HJV (hemojuvelin BMP co-receptor)
- ERFE (erythroferrone)
- ACTBL2 (actin beta like 2)
- GSTK1 (glutathione S-transferase kappa 1)
- LINC01194 (long independently transcribed non-coding RNA 1194)
- MIR223 (microRNA 223)
- POTEKP (POTE ankyrin domain family member K, pseudogene)
- POTEM (POTE ankyrin domain family member M)
- CD24 (CD24 molecule)
- PSC (Cholangitis, primary sclerosing)
- RN7SL263P (RNA, 7SL, cytoplasmic 263, pseudogene)
- LINC02605 (long independently transcribed non-coding RNA 2605)

UMLS: C0002875
